# HSFX2 (heat shock transcription factor family, X-linked 2)

Organism: Homo sapiens
Source: ChEA3 tissue library, liver
Content: genes co-expressed with the factor in samples of this tissue

Co-expressed genes (300):
RPL39P38, RP1-152L7.9, PCDH15, HMGB1P9, WNT8B, RP11-274J15.2, GLRX3P2, OR14L1, NAP1L4P3, RPL23AP4, RP11-4M23.4, RPL9P15, RP5-874C20.6, SEPTIN7P7, SPANXN5, NMNAT1P2, OR7A17, TRBV3-2, AC008834.2, OR4C11, RP1-32I10.11, TRMT112P1, RP11-268I9.4, OR6X1, RP11-294C11.10,
JCHAINP1, SUMO2P20, CDY18P, RP1-66C13.4, PABPC1L2B, RP11-822E23.5, IL9, RP11-432M8.15, CTD-2619J13.1, PCGF7P, ACTR6P1, FTLP4, AGGF1P9, RP11-841C19.1, RPSAP50, PRSS50, XKRYP7, VN1R66P, OR6T1, RP11-164C12.1, CTD-2571L23.9, RP11-301G21.1, OR4N2, AC092569.2, GNAQP1,
AC115617.2, RP11-355B11.1, RP11-204C16.4, USP17L15, HMGB1P47, CTD-2587H24.4, RP11-131O15.2, HNRNPA1P60, RP3-497J21.1, OR2T32P, FAM187B, ABC7-481722F1.1, IMP3P1, FRG2LP, RP11-93K22.1, PRNT, FAM209B, MTND4P17, PARP4P1, SIGLEC27P, AC078899.1, FRMD8P1, RP11-312A15.3, RPL21P71, RP11-1099M24.7,
ADGRF5P2, EIF1P3, HNRNPCP3, VN1R40P, FAM197Y9, RP11-1365D11.1, Z83313.1, CDC42P3, GABRR2, EXOGP1, PTGES3P4, RPL23AP8, DYNLL1P4, RPS15AP5, CADM2, RP11-350E12.5, RP5-961K14.1, RPL12P44, EEF1A1P20, IPO7P2, RP11-690C23.5, C16orf82, PKMP2, GDF5-AS1, TRBV7-3,
ANP32BP1, RP11-777B9.4, DSTNP4, TRBV5-5, PRDX2P3, CYCSP4, CCDC60, RP11-734E19.1, PARP4P3, RP11-395M19.1, H3P36, TSPAN16, CA5AP1, IGHV3-42, AC019206.1, TTC9B, TP53TG3C, TP53TG3E, RPL19P13, RP11-147L13.7, TAS2R10, CTD-2244C20.1, AC139143.2, NAP1L1P3, S100A7A,
IGHV7-81, AC017083.2, AGGF1P3, HMGN1P6, GPR42, RPL21P120, OR10Q2P, CT45A2, DAMA-236L13.19, RPSAP17, GTF2A1L, CCDC70, RP11-231N9.1, TRBV6-5, HMGN1P20, TMA16P1, DPPA3P2, RP11-324H7.1, RPL15P20, RP3-399J4.1, HMGB1P21, FXYD7, TRBV8-2, RP11-1018J11.1, RP11-728K20.1,
MSX2P1, RP11-535M15.2, GPX1P2, STK33P1, H2BC16P, AC004899.3, RP11-26H16.1, RP13-93L13.1, RP1-22N22.1, CPLX4, AC097711.1, RPL37AP8, IPO8P1, YWHAZP3, HPSE, BSND, BFSP2, SNAPC5P1, RTL3, TMEM185A, FAUP1, ATP5MC1P7, DNAAF6, RP11-320A16.1, HSFX1,
RP11-420J11.1, DEFB118, YWHAZP2, CHRNB3, RP11-1217F2.9, OR2R1P, AC138649.1, MTND4LP1, BUD13P1, ALG1L6P, RPL31P33, CNTD1, FKBP1C, DRC1, YWHAZP5, RP11-466G12.3, MRPL40P1, FTLP1, AC073055.2, RP11-144O23.8, RP11-349N19.2, LY6G6D, ZGLP1, TIMM8AP1, RP11-395L14.13,
CYP2F1, ISCA1P1, OR2L1P, RP13-383K5.4, RPS11P7, RP11-465I4.3, BPIFB3, GCNA, RPL21P1, LINC02694, RSPH14, HNRNPA1P40, RP11-23E10.4, PTGES3L, SCGB1C2, RP11-346I3.2, PF4V1, SCGB1C1, CTD-2017C7.3, ZC4H2, RP11-19N8.2, EEF1A1P42, RP11-1016B18.1, OTOGL, H1-6,
ENPP7P2, TAGLN2P1, METTL22, MTATP8P2, RPL23AP38, AC005752.10, CPNE4, GLULP4, MRPL30P1, ITGA2B, R3HDM2P2, GUSBP6, PPBP, MTND1P3, HMGN2P23, ERC2, CA5BP1, SELP, EEF1A1P33, PABPC1L2A, HMGB1P20, ARHGAP6, YWHAZP4, LY6G6F, OFCC1,
RP11-193H5.7, TRBV7-2, HMGB1P24, TMC1, RPLP1P11, MAPRE1P1, CTD-2299E8.1, RP11-546B8.3, RP11-278C7.1, RP11-179A10.2, IFITM9P, DDX11L2, OR7E11P, FFAR3, LSMEM1, CH17-258A22.4, TREML1, RPL23AP48, AC006014.8, HMGB1P1, PDCD6IPP2, TUBBP9, RP11-478H13.4, CTA-253N17.1, PNLDC1,
ATP5MGL, RP5-1055C14.6, TPM4P1, RAB33A, ZNF542P, RP1-152L7.8, EGF, DPRX, MTND1P9, DAQB-143M3.10, SLC66A1LP, AGGF1P10, RP11-707O23.5, ST20, RP11-157L3.11, TRBV5-4, ROPN1L, OR51A10P, CDY4P, VPS8, AC007906.1, B4GALT6, CIBAR2, FAM170A, TPT1P5
